NPAS3 (neuronal PAS domain protein 3)
Homo sapiens, ChEA3 tissue library, heart

Content: genes co-expressed with the factor in samples of this tissue

Co-expressed genes (300):
RP4-569D19.5 RP13-395E19.4 FAM221B TMEM45B MUC2 SLC26A3 CEACAM7 SLC7A9 MTND2P5 CTD-2553L13.7 RP5-1092L12.2 MUC17 GUCA2A ALPI HES5 REXO1L12P KRT20 AL358852.1 TRIM40 TMIGD1 CLCA1 CEACAM5 RP11-468E2.6 RP11-729L2.2 RP11-93O17.2
AC004158.1 RP11-673D15.8 CA15P2 RP11-51L5.7 CICP19 RPS2P45 CTD-3105H18.14 DNM1P28 C19orf73 BIN2P2 AL022578.1 PIGR SFXN5 HSPE1P19 RP11-108O10.8 PGC RP11-407P2.1 C19orf48P RP11-178C3.8 RPL26P30 CLRN3 AQP8 CDHR2 LGALS4 MTATP6P19
DUSP15 RPL21P5 RP4-559A3.7 KLF17 NIFKP4 LEKR1 H4C15 GDI2P2 ZGPAT SUMO2P17 RP11-475E11.9 RP11-416A17.1 AC002553.4 HSPE1P27 RP11-104G3.7 H3C6 ADGRF3 IGHV4-59 RP11-290P14.2 BPIFA3 HNRNPDLP4 ELAVL3 CDHR5 H2AC17 RP11-467H10.1
RPL35P2 RP11-466F5.4 RP11-807E13.3 CNDP1 RP11-295B17.6 EIF5A2P1 RP5-837I24.5 CD69 SMR3B RP4-791C19.1 LDHAL6DP SCUBE2 KCNB2 PRAC2 CTD-2006C1.13 SETP5 RP1-319M7.2 MFSD8 RP11-281O15.5 RP11-484D2.3 CLDND2 BTF3P14 HBBP1 TAFA2 TRAV38-1
LONRF2P2 NLRP13 ZNRF2P3 OR10K2 RPL26P20 CT47A12 FRG2C RPL5P33 RP11-812E19.14 CYP2AC1P MRM3P1 TTC33 IGLCOR22-2 KB-1183D5.16 RP4-666O22.3 ZNF324B AC116050.1 ENSAP3 AC092066.6 APOBEC1 ANKS4B RP11-440G2.2 ZNF317P1 RP11-346C16.2 AD000671.6
TRAV22 NANOS2 MBD3L1 SAP18P2 RP11-1084J3.1 CNN3P1 AC004006.2 HNRNPABP1 DOCK11P1 ADRB2 MUC12 SUN3 AC005077.5 RNF5P1 TSPAN16 RP1-102E24.9 PPM1D H2AC25 TAS2R19 WDR74 RP11-81M19.3 TNFRSF17 KB-1589B1.4 SPMAP2 RP11-434H6.2
IMMP1LP1 TAS2R43 RP4-595K12.1 CTD-3222D19.2 ARIH2OS MEP1B RPSAP75 GPR15LG TMEM86A RP1-217P22.2 RP11-493G17.4 AC005534.6 NTMT2 POM121L6P KLF2P2 SCRT1 RP11-1082L8.1 RP11-267M23.6 AC097721.1 AHSP AC073055.2 TAS2R13 TPT1P4 HSPE1P8 RP11-455G16.1
RETN GBA3 RP11-468O2.1 MALRD1 EIF4A1P9 HNF4G OR13D1 ZNF781 CTD-3006G17.2 H3C8 SP3P CD163L1 TMEM71 BX842568.4 GTF2F2P1 RP11-281J9.1 RPS3AP33 SEPTIN1 GLULP5 G6PC1 SHMT1P1 RPL7P59 RP11-209A2.1 DNAJA1P4 SI
AC091492.2 RELL1 ARL11 H2BC21 C11orf86 CCDC38 RP13-88F20.1 RP11-397J20.1 HNRNPA1P9 C6orf52 CEACAM6 NLRP14 MTND5P12 CCT5P1 C2CD4B TRIM80P RGS22 SOX3 TSGA10 NDE1P2 RP11-114H24.4 MRPL55 AGTR2 H2BC8 KB-1592A4.16
RPS3AP12 H3C10 ANKRD37 RP11-20I23.3 SPMAP2L FABP6 PRAP1 RP11-478C6.1 ALDOB TAF1L EEF1A1P2 GP5 LINC03042 CCDC90B USP29 SEC14L3 CD47 GPR35 LRRC31 SMIM18 AC079922.2 PTPN20CP TNFSF13B DACH2 ODAD2P1
PROCA1 AC004870.5 MAGEC3 PUS1 FCGBP POLB RHD PRTN3 MAGED4 KRR1P1 ATP5F1AP7 PRORY PLA2G1B AOX3P LPXN PCDHB13 ZBTB12BP MARK2P8 CTD-2207O23.12 AC003989.4 SLC13A2 TLX2 RPL21P123 RPL23AP3 CEP83
RPL7P49 FAHD2P1 CYB5D2 AC091493.1 SEPTIN7P9 METTL15 H4C16 KRT8P26 MTND5P2 AGBL2 LY9 CTD-2554C21.1 ARHGEF40 ZNF726 DNAH8 ARID5B RP11-701H24.9 CD300C BMP3 NANOS3 GPR84 AC006116.22 ATP5PBP1 RBMX DBP
